Gene set: fertility
Species: Homo sapiens
Database: Harmonizome dataset GeneRIF Biological Term Annotations
Set type: biological term
Association: gene-biological term associations from literature-supported statements describing functions of genes
Measurement: association by literature curation

Genes (101):
- ACE (angiotensin I converting enzyme)
- ACR (acrosin)
- ADA (adenosine deaminase)
- ADM (adrenomedullin)
- AHRR (aryl hydrocarbon receptor repressor)
- AMH (anti-Mullerian hormone)
- ANXA5 (annexin A5)
- APOE (apolipoprotein E)
- AR (androgen receptor)
- AZGP1 (alpha-2-glycoprotein 1, zinc-binding)
- BCL2L10 (BCL2 like 10)
- BGLAP (bone gamma-carboxyglutamate protein)
- BMP15 (bone morphogenetic protein 15)
- BMPR1B (bone morphogenetic protein receptor type 1B)
- BRCA1 (BRCA1 DNA repair associated)
- BRCA2 (BRCA2 DNA repair associated)
- CAPZA3 (capping actin protein of muscle Z-line subunit alpha 3)
- CASP4 (caspase 4)
- CASP6 (caspase 6)
- CATSPER1 (cation channel sperm associated 1)
- CDY1 (chromodomain Y-linked 1)
- CFTR (CF transmembrane conductance regulator)
- CGA (glycoprotein hormones, alpha polypeptide)
- CGB3 (chorionic gonadotropin subunit beta 3)
- CLDN4 (claudin 4)
- DAZ1 (deleted in azoospermia 1)
- DAZ3 (deleted in azoospermia 3)
- DAZ4 (deleted in azoospermia 4)
- DNAH1 (dynein axonemal heavy chain 1)
- DNAH5 (dynein axonemal heavy chain 5)
- DNAI1 (dynein axonemal intermediate chain 1)
- DPPA3 (developmental pluripotency associated 3)
- EGR4 (early growth response 4)
- ELANE (elastase, neutrophil expressed)
- ESR1 (estrogen receptor 1)
- ESR2 (estrogen receptor 2)
- FANCL (FA complementation group L)
- FASA
- FMR1 (fragile X messenger ribonucleoprotein 1)
- FOXP3 (forkhead box P3)
- FSHR (follicle stimulating hormone receptor)
- FST (follistatin)
- GDF9 (growth differentiation factor 9)
- GFER (growth factor, augmenter of liver regeneration)
- GGN (gametogenetin)
- GPX4 (glutathione peroxidase 4)
- GSTP1 (glutathione S-transferase pi 1)
- HLA-G (major histocompatibility complex, class I, G)
- HOXA10 (homeobox A10)
- HSD17B1 (hydroxysteroid 17-beta dehydrogenase 1)
- HVCN1 (hydrogen voltage gated channel 1)
- IGFBP1 (insulin like growth factor binding protein 1)
- IL10 (interleukin 10)
- IL11 (interleukin 11)
- IL6 (interleukin 6)
- INHBA (inhibin subunit beta A)
- ITGB3 (integrin subunit beta 3)
- JAK2 (Janus kinase 2)
- JAM3 (junctional adhesion molecule 3)
- KIR2DL4 (killer cell immunoglobulin like receptor, two Ig domains and long cytoplasmic tail 4)
- KISS1 (KiSS-1 metastasis suppressor)
- KISS1R (KISS1 receptor)
- LCN6 (lipocalin 6)
- LEP (leptin)
- LIF (LIF interleukin 6 family cytokine)
- LIPE (lipase E, hormone sensitive type)
- LRRK2 (leucine rich repeat kinase 2)
- LTF (lactotransferrin)
- MUC1 (mucin 1, cell surface associated)
- NDRG2 (NDRG family member 2)
- NPC2 (NPC intracellular cholesterol transporter 2)
- NR5A1 (nuclear receptor subfamily 5 group A member 1)
- NRIP1 (nuclear receptor interacting protein 1)
- PHB2 (prohibitin 2)
- PINK1 (PTEN induced kinase 1)
- PLCZ1 (phospholipase C zeta 1)
- PON1 (paraoxonase 1)
- PPARG (peroxisome proliferator activated receptor gamma)
- PRKAR1A (protein kinase cAMP-dependent type I regulatory subunit alpha)
- PRM1 (protamine 1)
- PRM2 (protamine 2)
- PTX3 (pentraxin 3)
- RLN1 (relaxin 1)
- SPACA3 (sperm acrosome associated 3)
- SPAG9 (sperm associated antigen 9)
- SRD5A2 (steroid 5 alpha-reductase 2)
- SYCP3 (synaptonemal complex protein 3)
- TCP11 (t-complex 11)
- TFPI (tissue factor pathway inhibitor)
- TLR4 (toll like receptor 4)
- TNF (tumor necrosis factor)
- TNFSF10 (TNF superfamily member 10)
- TP53 (tumor protein p53)
- TP63 (tumor protein p63)
- TP73 (tumor protein p73)
- TSPY1 (testis specific protein Y-linked 1)
- TSSK6 (testis specific serine kinase 6)
- UBA1 (ubiquitin like modifier activating enzyme 1)
- UBE2B (ubiquitin conjugating enzyme E2 B)
- USP26 (ubiquitin specific peptidase 26)
- UTP14C (UTP14C small subunit processome component)
